Transcription factor: NR1I2 (nuclear receptor subfamily 1 group I member 2)
Species: Homo sapiens
Database: TFLink, small- and large-scale evidence

Targets (462):
TP53BP1, NCBP2AS2, IMPDH1, ZFYVE27, ARL6IP1, A2ML1, TECPR1, NME1, TTPA, RAD50, USP35, NOD2, PINX1, REEP5, EPS8, LPCAT4, EFTUD2, ESYT2, NCAPD3, FBXL5, PLAUR, NOD1, PABPC1, RAB18, USP5,
TPM1, AGBL5, GTF2A2, TNFRSF1A, HBP1, KCNK5, FAM167A, RNMT, PEX5, GPA33, TMEM50A, LACTB, SLC40A1, VDR, VAMP4, SLC6A3, RAB5IF, MRPL36, ABCC3, PUS1, NUP205, DNAJC2, PRH1, PARP6, SCNN1A,
SLC25A12, ARIH1, NFIX, CFL1, FAM114A2, CNBD1, MICAL3, KCTD21, MTSS1, ZFP36, DDX39A, SCARB1, MAPKBP1, EFCAB5, ARAP1, ANG, KDM1A, CDCA3, NPAS3, CEP85, ZBED11, RPLP1, RELA, ANXA2, WDR48,
TMT1B, MAPKAPK5, AGPAT1, RAET1G, RHOA, PLEK2, GORASP1, ATP5ME, C12orf60, TOPBP1, GRM1, KDM8, BCL2L1, PPM1K, SLC9A4, SIGMAR1, KLHL29, NAP1L4, ATXN2, PDAP1, MCMBP, SLC17A9, MAP3K20, QRICH1, PPAN,
SLC2A1, HIPK1, GTF2H4, PAGR1, C5orf34, AMACR, PSAP, FOXM1, RPS29, RBM17, EBAG9, AK2, PHLPP2, TUFT1, TMEM14A, ITFG2, GTF3C6, SORBS2, NAT10, LSM8, GALNT18, RPS6KB1, PTPA, TNFRSF12A, CYP2C19,
TSSK6, CTSH, ZBTB20, MC2R, EFEMP2, KLF6, PNO1, KMT2E, GATAD2A, RASSF3, DAGLB, STN1, PLEKHA2, TNIP2, CEP112, CES1, CLN6, MEST, CORO1C, RHNO1, DNAAF19, DPF3, CSRP2, SMIM30, HEXIM1,
PTRHD1, PRKCZ, VPS26B, TAS2R14, GANC, SMC5, PTAFR, ACAT2, RNF6, NBN, YBX3, XRCC6, ATP5MC2, LMAN2L, SPHK2, C2CD4A, B4GALT1, CCNI2, CYB561D2, SLC12A9, MIMS1, SIM2, GMEB2, COPS7A, DGKA,
TBCE, SLC12A2, TIGD4, MUS81, SNRNP35, ETFA, DR1, DPP8, AP2B1, RGS6, PSMC2, TAF2, COA4, EMC9, EIF2AK4, FOXP1, NUP214, CCDC107, ZBTB4, CRCP, BPHL, GALT, CSHL1, TTC21A, MYG1,
BNIP2, TMEM131, IFNAR1, HEXA, CDH23, ATG4C, CRAT, FEN1, NFIC, ASXL2, MTHFD1L, LIAT1, SYP, TUBD1, FOSL1, TPM4, RAPGEF6, CLMP, NDUFAF3, CASD1, MFAP3, SLC35E3, WDR6, ENC1, ENO1,
GADD45B, GALNT14, MYT1L, VAMP7, RACGAP1, THRSP, DNAAF2, ABCB1, NAA80, DDX21, NSMCE1, KLHL35, NCBP2, CDK12, DPY19L1, RPL36AL, ACAD10, DDX60L, RNASE4, DDX23, COX18, NFE2L3, MLST8, CPSF7, ARMH3,
TRIM28, RXRA, RPS19BP1, KLF2, CYP2C9, WSCD2, IL5, ALG1, BUD31, SLC61A1, LMF1, RIMOC1, DIP2A, ASAH1, ASS1, ZFYVE26, EEF2KMT, CHCHD3, TUBB, TMEM87A, OSBPL2, SLC37A3, STOML2, COPS3, CYP7A1,
AMPD2, THBS1, RETREG3, EIF2B5, SELENOH, MAP2K1, NPRL2, FGF19, ATMIN, RBM22, ALG1L1P, SLC43A1, MARCHF3, MEPCE, POLR2M, LRR1, TNFAIP8, ALDH2, IMPDH2, TCTA, MAN2C1, SHANK1, GH1, ASCC3, SLC3A2,
PRICKLE3, DALRD3, YEATS2, SGO2, PARG, MRPS21, ARFGEF2, ZNF609, POU2F1, PRR4, ERVK3-1, EIF4E, EEF1A1, SAYSD1, MUC6, SIRT2, HOMER1, GOLGA1, THUMPD3, AP2A1, TMEM39A, CKAP2, SGPP1, DBP, MAP3K5,
RAB7A, UBE3A, DMAP1, EID1, CFAP68, POLR2A, FAM187A, COPZ1, HP, FDXACB1, DDR1, DNAAF4, DNAAF10, BCL2, KANSL1, UBQLN1, MYL5, LARP4, SFR1, ASB7, CCNT1, NBPF15, ARAP3, PRLR, EIF3J,
INTS14, DLL4, NLN, WAPL, IL10, CYP4F12, TNRC6A, SIN3A, SLC6A9, CYP2B6, HYAL3, SLC24A1, TUBG1, ITPRIP, LRRC14, FBXO38, VPS45, CCM2L, TRIB2, NFKB1, TMEM131L, RPS13, BRI3, AGPAT3, SRGAP1,
ARNT2, TULP3, NAXE, ALCAM, FAM135A, CLN5, MGAT2, ZNF250, MED29, PSMB7, SPEF2, SHC4, ADAMTSL4, USP45, PPAT, PRDM4, EIF2S1, KCNG2, IDNK, RAB3A, MRPL11, ADPGK, CYP3A4, ARPC1A, RPS27L,
FOCAD, UBE2M, CCDC15, UACA, PLEKHG2, CCL2, PPIA, AHNAK, SNX32, RPL8, CA11, PRXL2A, DHCR7, TOMM7, GLDC, SLC20A1, TTC7A, CXXC1, ZCWPW1, ARID3C, DNAJB12, UBE2H, FBXO42, ASNS, POLDIP3,
H2AZ2, VENTX, GARS1, PTPRN2, MRRF, AP1G1, PAICS, RAP1A, UGT1A1, KCNV2, HINFP, BBC3, HSP90AB1, PATJ, LIMA1, SLC38A1, BCL9L, SEC23IP, SMS, PEX6, TBC1D14, HMGCR, CYP4F22, RBM33, ZNF281,
CYP2C8, DESI1, SLC25A42, MTCH2, RAD51, ZC3H14, BOK, AURKB, HIVEP3, INO80, MPI, CHMP3
